Organism: Rattus norvegicus
Source: Gene Ontology annotations
Aspect: biological process
Further genes annotated only to more specific terms: 338
Evidence codes: IBA biological aspect of ancestor; IEA electronic annotation; IMP mutant phenotype; ISO sequence orthology; ISS sequence or structural similarity

Genes annotated directly (4):
- Acacb (acetyl-CoA carboxylase beta): involved in, IMP PMID:31709908
- Adss1 (adenylosuccinate synthase 1): acts upstream of or within, ISO
- Fhit (fragile histidine triad diadenosine triphosphatase): involved in, ISS; IBA; ISO
- Guk1 (guanylate kinase 1): involved in, IEA; ISO

Genes annotated directly: involved in, IEA (4):
- Gmpr2 (guanosine monophosphate reductase 2)
- Nmnat1 (nicotinamide nucleotide adenylyltransferase 1)
- Prps1l1 (phosphoribosyl pyrophosphate synthetase 1-like 1)
- Gmpr (guanosine monophosphate reductase)

GO term: purine nucleotide metabolic process
The chemical reactions and pathways involving a purine nucleotide, a compound consisting of nucleoside (a purine base linked to a deoxyribose or ribose sugar) esterified with a phosphate group at either the 3' or 5'-hydroxyl group of the sugar.
Identifier: GO:0006163
Synonyms: purine nucleotide metabolism
Parent terms: is a nucleotide metabolic process; is a purine-containing compound metabolic process
Child terms with annotated genes: purine nucleotide biosynthetic process (143); purine nucleotide catabolic process (111); NADP+ metabolic process (35); purine ribonucleotide metabolic process (267); purine deoxyribonucleotide metabolic process (23); NAD+ metabolic process (51); cyclic purine nucleotide metabolic process (53)
